Organism: Arabidopsis thaliana
Source: Gene Ontology annotations
Aspect: molecular function
Evidence codes: IDA direct assay

Genes annotated directly (1):
- NTMC2T4 (Calcium-dependent lipid-binding (CaLB domain) family protein): enables, IDA PMID:21252258

Further genes annotated to more specific terms (5):
ACD11, AT4G39670, GLTP1, GLTP2, GLTP3

GO term: ceramide binding
Binding to a ceramide, a class of lipids composed of sphingosine linked to a fatty acid. Ceramides are a major component of cell membranes.
Identifier: GO:0097001
Parent terms: is a sphingolipid binding
Child terms with annotated genes: ceramide 1-phosphate binding (5)
